Organism: Homo sapiens
Source: Harmonizome
curated annotations of genes with biological processes

SETD3 (peptidyl-histidine methylation)
ACVR1C, ARHGDIB, CALR, GJA1, NODAL, TIMP1 (negative regulation of trophoblast cell migration; Any process that stops, prevents or reduces the frequency, rate or extent of trophoblast cell migration. (Gene Ontology, GO_1901164))
GBA1, PIK3C3, RAB3GAP1, RAB3GAP2, SVIP (positive regulation of lipoprotein metabolic process; Any process that activates or increases the frequency, rate or extent of the chemical reactions and pathways involving lipoproteins, any conjugated, water-soluble protein in which the nonprotein group consists of a lipid or lipids. (Gene Ontology, GO_0050747))
KAT7, MDM2, RPL23, TP53 (response to actinomycin D)
CHI3L1, CHI3L2, CHIA, CHIT1, CTBS, OVGP1 (chitin metabolic process; The chemical reactions and pathways involving chitin, a linear polysaccharide consisting of beta-(1->4)-linked N-acetyl-D-glucosamine residues. (Gene Ontology, GO_0006030))
FOXD1, OSR1 (pattern specification involved in metanephros development; Any developmental process that results in the creation of defined areas or spaces within the metanephros to which cells respond and eventually are instructed to differentiate. (Gene Ontology, GO_0072268))
FBLN1, KDF1, TSC22D1 (negative regulation of stem cell proliferation; Any process that stops, prevents or reduces the frequency, rate or extent of stem cell proliferation. (Gene Ontology, GO_2000647))
CRIPTO3, FZD5, HOXD8, TASOR, TBX3, TBXT (anterior/posterior axis specification, embryo; The specification of the anterior/posterior axis of the embryo by the products of genes expressed maternally and genes expressed in the zygote. (Gene Ontology, GO_0008595))
OAT (arginine catabolic process to proline)
NT5C, NT5M (pyrimidine nucleotide catabolic process; The chemical reactions and pathways resulting in the breakdown of a pyrimidine nucleotide, a compound consisting of nucleoside (a pyrimidine base linked to a deoxyribose or ribose sugar) esterified with a phosphate group at either the 3' or 5'-hydroxyl group of the sugar. (Gene Ontology, GO_0006244))
DCANP1, DRD2, GDNF, NEUROG1, TIFAB (peristalsis; A wavelike sequence of involuntary muscular contraction and relaxation that passes along a tubelike structure, such as the intestine, impelling the contents onwards. (Gene Ontology, GO_0030432))
BMP2, CD34, MSX1 (positive regulation of odontogenesis; Any process that activates or increases the frequency, rate or extent of the formation and development of a tooth or teeth. (Gene Ontology, GO_0042482))
PCK1, PCK2 (propionate catabolic process; The chemical reactions and pathways resulting in the breakdown of propionate, the anion derived from propionic acid. (Gene Ontology, GO_0019543))
TRPV4 (blood vessel endothelial cell delamination)
SSNA1 (axon arborization)
HHATL (regulation of N-terminal protein palmitoylation; Any process that modulates the rate frequency or extent of the covalent attachment of a palmitoyl group to the N-terminal amino acid residue of a protein. (Gene Ontology, GO_0060254))
KLHL3, PKD1, WNK4 (distal tubule morphogenesis; The process in which the anatomical structures of a distal tubule are generated and organized. The distal tubule is a nephron tubule that begins at the macula densa and extends to the connecting tubule. (Gene Ontology, GO_0072156))
BCL2, FBF1, FZD9, IFI6, SRC (negative regulation of mitochondrial depolarization; Any process that stops, prevents, or reduces the frequency, rate or extent of the change in the membrane potential of the mitochondria from negative to positive. (Gene Ontology, GO_0051902))
AREG, EGF, EGFR, ERBB2, EREG, TGFA (ERBB2-EGFR signaling pathway)
NRXN1, OPRM1, TOR2A (positive regulation of cAMP-mediated signaling; Any process which activates, maintains or increases the frequency, rate or extent of cAMP-mediated signaling, a series of molecular signals in which a cell uses cyclic AMP to convert an extracellular signal into a response. (Gene Ontology, GO_0043950))
BRCA1, CTNNA1, CTNNB1, FZR1, JUP (response to indole-3-methanol; Any process that results in a change in state or activity of a cell or an organism (in terms of movement, secretion, enzyme production, gene expression, etc.) as a result of an indole-3-methanol stimulus. (Gene Ontology, GO_0071680))
SLC25A26 (S-adenosyl-L-methionine transport; The directed movement of S-adenosylmethionine, S-(5'-adenosyl)-L-methionine, an important intermediate in one-carbon metabolism, into, out of or within a cell, or between cells, by means of some agent such as a transporter or pore. (Gene Ontology, GO_0015805))
DDRGK1 (regulation of I-kappaB phosphorylation; Any process that modulates the frequency, rate or extent of I-kappaB phosphorylation. (Gene Ontology, GO_1903719))
LRP5, LRRC17, PTPRC, SBDS, TP53 (bone marrow development; The process whose specific outcome is the progression of the bone marrow over time, from its formation to the mature structure. (Gene Ontology, GO_0048539))
EPHX1, EPHX2, EPHX3 (ether metabolic process; The chemical reactions and pathways involving organic ethers, any anhydride of the general formula R1-O-R2, formed between two identical or nonidentical organic hydroxy compounds. (Gene Ontology, GO_0018904))
HLA-B, IKZF3, LILRB2 (regulation of leukocyte differentiation; Any process that modulates the frequency, rate or extent of leukocyte differentiation. (Gene Ontology, GO_1902105))
GPLD1 (response to triglyceride; Any process that results in a change in state or activity of a cell or an organism (in terms of movement, secretion, enzyme production, gene expression, etc.) as a result of a triglyceride stimulus. (Gene Ontology, GO_0034014))
RPE65 (xanthophyll biosynthetic process)
EARS2, EPRS1 (glutamyl-tRNA aminoacylation; The process of coupling glutamate to glutamyl-tRNA, catalyzed by glutamyl-tRNA synthetase. In tRNA aminoacylation, the amino acid is first activated by linkage to AMP and then transferred to either the 2'- or the 3'-hydroxyl group of the 3'- adenosine residue of the tRNA. (Gene Ontology, GO_0006424))
DNM1 (clathrin coat assembly involved in endocytosis)

Collection: GO Biological Process Annotations 2025
